Organism: Bos taurus
Source: Gene Ontology annotations
Aspect: molecular function
Evidence codes: IBA biological aspect of ancestor; IEA electronic annotation; ISS sequence or structural similarity

Genes annotated directly (4):
- NALCN (sodium leak channel, non-selective): enables, IEA; IBA
- PKD2: enables, ISS
- SLC6A4 (solute carrier family 6 member 4): enables, ISS
- TRPC6: enables, ISS; IEA

Genes annotated directly: enables, IEA (26):
- ASIC2 (acid sensing ion channel subunit 2)
- ASIC3 (acid sensing ion channel subunit 3)
- GRIN2A (glutamate ionotropic receptor NMDA type subunit 2A)
- GRIN2C (glutamate ionotropic receptor NMDA type subunit 2C)
- MCOLN1
- MCOLN2
- MCOLN3
- P2RX1 (purinergic receptor P2X 1)
- PKD1 (polycystin 1, transient receptor potential channel interacting)
- PKD2L1
- SCN10A (sodium voltage-gated channel alpha subunit 10)
- SCN11A (sodium voltage-gated channel alpha subunit 11)
- SCN1A (sodium voltage-gated channel alpha subunit 1)
- SCN2A (sodium voltage-gated channel alpha subunit 2)
- SCN4A (sodium voltage-gated channel alpha subunit 4)
- SCN5A (sodium voltage-gated channel alpha subunit 5)
- SCN7A (sodium voltage-gated channel alpha subunit 7)
- SCN8A (sodium voltage-gated channel alpha subunit 8)
- SCN9A (sodium voltage-gated channel alpha subunit 9)
- TRPC3
- TRPC7
- TRPM2
- TRPM3
- TRPM6
- TRPV2
- TRPV3

Genes annotated directly: enables, IBA (6):
CALHM5, CALHM6, CALHM1, UNC80, CALHM3, CALHM2

Further genes annotated to more specific terms (269):
A0A3Q1M7G3, A0AAA9S9T4, A0AAF6YHR7, ABCC8, ABCC9, ANO1, ANO10, ANXA2, ANXA6, AQP1, ASIC1, ASIC4, ASIC5, ATP5F1A, ATP5F1B, ATP5F1C, ATP5F1D, ATP5F1E, ATP5MC1, ATP5ME, ATP5MF, ATP5MG, ATP5PB, ATP5PD, ATP5PO,
ATP6, ATP8, BEST2, CACHD1, CACNA1A, CACNA1B, CACNA1C, CACNA1D, CACNA1E, CACNA1F, CACNA1G, CACNA1I, CACNA1S, CACNA2D1, CACNA2D3, CACNB1, CACNB2, CACNB3, CACNB4, CACNG1, CACNG2, CACNG3, CACNG4, CACNG5, CACNG7,
CACNG8, CATSPER1, CATSPER2, CATSPER3, CATSPER4, CCDC51, CHRNA1, CHRNA10, CHRNA2, CHRNA3, CHRNA4, CHRNA5, CHRNA6, CHRNA7, CHRNA9, CHRNB1, CHRNB2, CHRNB3, CHRNB4, CHRND, CHRNE, CHRNG, CNGA1, CNGA2, CNGA3,
CNGA4, CNGB1, CNGB3, F1MLH0, FAIM2, GRIK3, GRIK4, GRIK5, GRIN1, GRIN2B, GRIN2D, GRIN3B, GRINA, GRM7, HCN1, HCN2, HCN3, HCN4, HTR3A, HTR3B, HTR3C, HVCN1, ITGAE, ITPR1, ITPR2,
ITPR3, KCNA1, KCNA10, KCNA2, KCNA3, KCNA4, KCNA5, KCNA6, KCNA7, KCNAB1, KCNAB2, KCNAB3, KCNB1, KCNB2, KCNC1, KCNC2, KCNC3, KCNC4, KCND1, KCND2, KCND3, KCNE1, KCNE2, KCNE3, KCNE4,
KCNE5, KCNF1, KCNG1, KCNG2, KCNG3, KCNG4, KCNH1, KCNH2, KCNH3, KCNH4, KCNH5, KCNH6, KCNH7, KCNH8, KCNJ1, KCNJ10, KCNJ11, KCNJ12, KCNJ13, KCNJ14, KCNJ15, KCNJ16, KCNJ2, KCNJ3, KCNJ4,
KCNJ5, KCNJ6, KCNJ8, KCNJ9, KCNK1, KCNK10, KCNK12, KCNK13, KCNK15, KCNK16, KCNK17, KCNK18, KCNK2, KCNK3, KCNK4, KCNK5, KCNK6, KCNK7, KCNK9, KCNMA1, KCNMB1, KCNMB2, KCNMB3, KCNMB4, KCNN1,
KCNN2, KCNN3, KCNN4, KCNQ1, KCNQ2, KCNQ3, KCNQ4, KCNQ5, KCNS1, KCNS2, KCNS3, KCNT1, KCNT2, KCNV1, KCNV2, LOC101904413, LOC112441549, LOC132343201, LOC132345003, LOC132345191, LOC616094, LOC788745, LRRC26, LRRC38, LRRC55,
MCU, NCS1, NOX5, OPRM1, ORAI1, ORAI2, ORAI3, OTOP1, OTOP2, OTOP3, P2RX2, P2RX3, P2RX4, P2RX6, P2RX7, PANX3, PIEZO1, PKD1L3, RYR1, RYR2, RYR3, SCN2B, SCN3B, SCN4B, SCNN1A,
SCNN1B, SCNN1D, SCNN1G, SLC24A1, SLC24A2, SLC24A3, SLC24A4, SLC24A5, SLC4A11, SLC7A11, SNAP25, STIM2, STING1, TMBIM6, TMC1, TMC2, TMCO1, TMEM150C, TMEM175, TMEM37, TMEM38A, TMEM38B, TMEM43, TMEM63A, TMEM63B,
TMEM63C, TPCN1, TPCN2, TRPA1, TRPC1, TRPC2, TRPC4, TRPC5, TRPM1, TRPM4, TRPM5, TRPM7, TRPM8, TRPV1, TRPV4, TRPV5, TRPV6, TSPOAP1, ZACN

GO term: monoatomic cation channel activity
Enables the energy-independent facilitated diffusion of a monoatomic cation through a transmembrane aqueous pore or channel.
Identifier: GO:0005261
Synonyms: cation diffusion facilitator activity
Parent terms: is a monoatomic ion channel activity; is a monoatomic cation transmembrane transporter activity
Child terms with annotated genes: calcium channel activity (94); potassium channel activity (115); sodium channel activity (41); proton channel activity (29); voltage-gated monoatomic cation channel activity (125); temperature-gated cation channel activity (1); ligand-gated monoatomic cation channel activity (113); mechanosensitive monoatomic cation channel activity (5); osmolarity-sensing monoatomic cation channel activity (4)
